Relations of Homo sapiens KCNQ3 in MSigDB transcription factor motif sets, through Pathway Commons

KCNQ3 has its expression controlled by TCF3.